Organism: Homo sapiens
Source: miEAA, MNDR precursor

microRNAs (138):
hsa-let-7a-1, hsa-let-7a-2, hsa-let-7a-3, hsa-let-7f-1, hsa-let-7f-2, hsa-mir-1-1, hsa-mir-1-2, hsa-mir-101-1, hsa-mir-101-2, hsa-mir-103a-1, hsa-mir-103a-2, hsa-mir-103b-1, hsa-mir-103b-2, hsa-mir-105-1, hsa-mir-105-2, hsa-mir-1184-1, hsa-mir-1233-1, hsa-mir-1233-2, hsa-mir-124-1, hsa-mir-124-2, hsa-mir-124-3, hsa-mir-125b-1, hsa-mir-125b-2, hsa-mir-128-1, hsa-mir-128-2,
hsa-mir-1285-1, hsa-mir-1285-2, hsa-mir-129-1, hsa-mir-129-2, hsa-mir-1302-1, hsa-mir-1302-2, hsa-mir-1302-3, hsa-mir-1302-4, hsa-mir-1302-5, hsa-mir-1302-6, hsa-mir-1302-7, hsa-mir-1302-8, hsa-mir-133a-1, hsa-mir-133a-2, hsa-mir-135a-1, hsa-mir-135a-2, hsa-mir-138-1, hsa-mir-138-2, hsa-mir-151a, hsa-mir-153-1, hsa-mir-153-2, hsa-mir-16-1, hsa-mir-16-2, hsa-mir-181a-1, hsa-mir-181a-2,
hsa-mir-181b-1, hsa-mir-181b-2, hsa-mir-194-1, hsa-mir-194-2, hsa-mir-196a-1, hsa-mir-196a-2, hsa-mir-1972-1, hsa-mir-199a-1, hsa-mir-199a-2, hsa-mir-19b-1, hsa-mir-19b-2, hsa-mir-203a, hsa-mir-218-1, hsa-mir-218-2, hsa-mir-24-1, hsa-mir-24-2, hsa-mir-26a-1, hsa-mir-26a-2, hsa-mir-29b-1, hsa-mir-29b-2, hsa-mir-30c-1, hsa-mir-30c-2, hsa-mir-3130-1, hsa-mir-3130-2, hsa-mir-3179-1,
hsa-mir-3179-2, hsa-mir-3179-3, hsa-mir-320b-1, hsa-mir-320b-2, hsa-mir-320c-1, hsa-mir-320c-2, hsa-mir-320d-1, hsa-mir-320d-2, hsa-mir-329-1, hsa-mir-329-2, hsa-mir-371a, hsa-mir-376a-1, hsa-mir-376a-2, hsa-mir-378d-1, hsa-mir-378d-2, hsa-mir-450a-1, hsa-mir-450a-2, hsa-mir-451a, hsa-mir-486-1, hsa-mir-509-1, hsa-mir-509-2, hsa-mir-509-3, hsa-mir-512-1, hsa-mir-512-2, hsa-mir-513a-1,
hsa-mir-513a-2, hsa-mir-514a-1, hsa-mir-514a-2, hsa-mir-514a-3, hsa-mir-515-1, hsa-mir-515-2, hsa-mir-516a-1, hsa-mir-516a-2, hsa-mir-516b-1, hsa-mir-516b-2, hsa-mir-518a-1, hsa-mir-518a-2, hsa-mir-519a-1, hsa-mir-519a-2, hsa-mir-521-1, hsa-mir-521-2, hsa-mir-526a-1, hsa-mir-526a-2, hsa-mir-548a-1, hsa-mir-548a-2, hsa-mir-548a-3, hsa-mir-548d-1, hsa-mir-548d-2, hsa-mir-550a-1, hsa-mir-550a-2,
hsa-mir-550a-3, hsa-mir-550b-1, hsa-mir-550b-2, hsa-mir-663a, hsa-mir-664a, hsa-mir-7-1, hsa-mir-7-2, hsa-mir-7-3, hsa-mir-92a-1, hsa-mir-92a-2, hsa-mir-941-1, hsa-mir-941-3, hsa-mir-941-4

microRNA set: Wounds and Injuries
